# SPEN (spen family transcriptional repressor)

Organism: Homo sapiens
Source: ChEA3 tissue library, innate immunity
Content: genes co-expressed with the factor in samples of this tissue

Co-expressed genes (299):
SRCAP EP400 ARID1A KMT2D POM121 GPATCH8 EP300 CIC POM121C CREBBP PHF12 MED12 ZNF609 FAM193A SETD1B SETD1A HNRNPUL1 PRR12 SRRM2 PRRC2A MT-ND4 KMT2C PRRC2C ATXN2L BRD4
GATAD2B RP11-274B21.2 HCFC1 MTATP6P1 RBM33 KMT2B RNF44 TRIM33 TAF4 RP11-206L10.2 CICP16 RBM26 MT-ND5 ATXN2 CBL SRRM1 TRRAP USP34 ERF RCOR1 ANKRD17 MT-ND2 LARP1 ZNF236 GTF2IP12
ZBED4 WNK1 SMG1 U2SURP SPDYE16 U2AF2 PRDM10 CCDC88C MARF1 OR7E94P USF3 ZNF621 HMGXB4 FRY LENG8 TCERG1 DDX39B SP1 KDM2A CPSF7 CTCF PHF8 PBX2 UBAP2L DUXAP9
CHAMP1 SF3A1 TET3 TSHZ1 NIPBL RALGAPA2 POGZ SLC12A6 ZNF384 KMT2E RP11-384K6.6 CMTM1 AL365181.1 BRD2 MBD6 SIN3A R3HDM2 TRERF1 POLR2J3 CELF1 MT-ND1 NBEAL1 NFAT5 SRP72 MGRN1
ASXL2 FAM157A CNOT3 DOCK5 MTND2P28 RNPC3 ZMIZ1 SF1 MEF2D ADGB TAOK3 CTC-471F3.5 CICP14 ATP11A CDK12 RP11-291L22.9 MDC1 ZNF587 ZC3H11A TSSK4 NPIPB5 MED1 SAMD10 PDPR HUWE1
KCTD13 WAC HECTD4 TNRC18 BMS1P1 PAK2 ARAP3 MED14 RFX7 CDK13 SON MTND6P4 HIVEP3 NR2C2 PRP4K UBAP2 IGSF10 ROCK1 R3HDM1 TRIB1 BICRAL KDM5C BRD10 CRAMP1 PABIR2
SUPT20H CHD4 MBD1 AC009065.1 SPDYE5 ZMYND8 UBE4B ILF3 ISL2 OLIG2 BRWD3 ATXN7 BRPF1 RPRD2 SEC16A SYNJ1 EMSY WASH5P TNRC6A GTF2IP20 AL589743.1 CASS4 PPAN-P2RY11 HNRNPA1P49 HNRNPA1P68
WIPF2 RAVER1 ZNF740 BAZ1B PER2 MNT MT-CO1 AC141586.5 GATAD2A EIF4G2 QRICH1 SPDYE6 NSD1 HIPK1 STK35 KHSRP BCORL1 GSE1 SCAF8 WBP11 SLC7A1 DIAPH1 ZKSCAN8 REST TCF20
RP11-619A10.1 SLC35E1 VHL UBXN7 EIF2AK1 SAMD4B FOXP4 RPL32P3 BAG6 RNF214 CDH24 GON4L PAPOLA MZF1 MYSM1 BAZ2A RP3-521E19.3 SETD2 CHERP RALGAPB SREBF2 OR7E7P CCAR1 ADNP2 TTLL3
PRR14L CCNK ZNF24 DDX17 NFIC MPZ TCF7L2 ZNF142 LATS1 SMARCC1 FBXO46 RP11-259G18.2 FBRSL1 TRIM66 THOC2 PROSER3 ZNF37A FBRS WDR82 GS1-184P14.2 LA16C-431H6.6 CNOT1 CHD8 N4BP2L2 LCOR
PMS2P3 SFSWAP ANKRD13B AHDC1 KANSL1 CFAP58 MT-CO2 PHC3 TAF1 PDPK2P DCAF1 GTF2IP13 MT-CYB MPV17L ZFC3H1 IGF2BP1 ANKHD1-EIF4EBP3 TOPBP1 RP11-1007J8.1 MT-ATP6 NUP50 ZBTB7A HOOK3 WIZ CIZ1
CCNI ACIN1 SATB1 PDP2 NUMBL MAML1 MAP2K7 RP11-96J15.1 DIDO1 DNAH1 RP11-1070B7.1 BCL9L HP1BP3 SF3B4 KLF3P1 MRTFB ATP2A2 MCTP2 PPP1R9B SETD5 TUT7 KHDC4 RANBP2 IREB2
